Complement Component 4a Deficiency
Homo sapiens, DisGeNET, all sources

UMLS: C3280642
Class: Disease or Syndrome

Score 0.3 or more (1):
C4A

Score below 0.1, mostly text-mined (5):
C4B, C4B_2, C4BPA, C4BPB, CFH
